# abnormal cornea epithelium morphology

Organism: Mus musculus
Source: Mouse Genome Informatics, Mammalian Phenotype annotations of single-gene genotypes

any structural anomaly of the smooth stratified squamous epithelium that covers the outer surface of the cornea

Genes whose perturbation gives this phenotype (32):
- Abcb5 (ATP-binding cassette, sub-family B member 5): Abcb5<tm1.2Nyf>/Abcb5<tm1.2Nyf> PMID:25030174
- Ace2 (angiotensin converting enzyme 2): Ace2<tm1Cof>/Ace2<tm1Cof> PMID:32725927
- Adam17 (a disintegrin and metallopeptidase domain 17): Adam17<woe>/Adam17<woe> PMID:20194968
- Adcyap1 (adenylate cyclase activating polypeptide 1): Adcyap1<tm1Aba>/Adcyap1<tm1Aba> PMID:27345595
- Aqp5 (aquaporin 5): Aqp5<em1Cya>/Aqp5<em1Cya> PMID:33013441
- Arsb (arylsulfatase B): Arsb<tm1Cptr>/Arsb<tm1Cptr> PMID:12904606
- Ash1l (ASH1 like histone lysine methyltransferase): Ash1l<Gt(AL0395)Wtsi>/Ash1l<Gt(AL0395)Wtsi> PMID:26333994
- Awat2 (acyl-CoA wax alcohol acyltransferase 2): Awat2<tm1.2Golc>/Awat2<tm1.2Golc> PMID:32851726; Awat2<tm1.2Golc>/Y PMID:32851726
- Col18a1 (collagen, type XVIII, alpha 1): Col18a1<tm1Hms>/Col18a1<tm1Hms> PMID:12766032
- Col8a2 (collagen, type VIII, alpha 2): Col8a2<Aca23>/Col8a2<+> PMID:19578028; Col8a2<Aca23>/Col8a2<Aca23> PMID:19578028
- Ctnnb1 (catenin beta 1): Ctnnb1<tm1(Nfkbia)Rsu>/Ctnnb1<+> PMID:11585809
- Dkk2 (dickkopf WNT signaling pathway inhibitor 2): Dkk2<tm1Lmgd>/Dkk2<tm1Lmgd> PMID:16672341
- Dstn (destrin): Dstn<corn1>/Dstn<corn1> PMID:17051153; Dstn<corn1-2J>/Dstn<corn1-2J> PMID:12700171
- Eda (ectodysplasin-A): Eda<Ta-6J>/Y PMID:15972955
- Foxc1 (forkhead box C1): Foxc1<tm1Blh>/Foxc1<tm1Blh> PMID:10395790
- Foxe3 (forkhead box E3): Foxe3<dyl>/Foxe3<dyl> PMID:109409
- Grip1 (glutamate receptor interacting protein 1): Grip1<eb>/Grip1<eb> PMID:10974668
- Gsdma3 (gasdermin A3): Gsdma3<Rim3>/Gsdma3<+> PMID:9434940
- Inhbb (inhibin beta-B): Inhbb<tm1Jae>/Inhbb<tm1Jae> PMID:8125256
- Klhl20 (kelch-like 20): Klhl20<Gt(XF202)Byg>/Klhl20<Gt(XF202)Byg> PMID:22511632
- Krt12 (keratin 12): Krt12<tm1Wwk>/Krt12<tm1Wwk> PMID:8977471; Krt12<tm1.1(KRT12*L132P)Arte>/Krt12<+> PMID:26758872; Krt12<tm1.1(KRT12*L132P)Arte>/Krt12<tm1.1(KRT12*L132P)Arte> PMID:26758872
- Krt4 (keratin 4): Krt4<tm1Rak>/Krt4<tm1Rak> PMID:9727004
- Lgr4 (leucine-rich repeat-containing G protein-coupled receptor 4): Lgr4<Gt(LST020)Byg>/Lgr4<Gt(LST020)Byg> PMID:18424556
- Limk2 (LIM domain kinase 2): Limk2<Gt(OST80053)Lex>/Limk2<Gt(OST80053)Lex> PMID:23071748
- Nrtn (neurturin): Nrtn<tm1Jmi>/Nrtn<tm1Jmi> PMID:14507865
- Pax6 (paired box 6): Pax6<Sey>/Pax6<+> PMID:4972360; Pax6<Sey-Neu>/Pax6<+> PMID:12692153; Pax6<Sey-Dey>/Pax6<+> PMID:12692153
- Plg (plasminogen): Plg<tm1Jld>/Plg<tm1Jld> PMID:9473227
- Pltp (phospholipid transfer protein): Pltp<tm1Jia>/Pltp<tm1Jia> PMID:21514421
- Slc4a11 (solute carrier family 4, sodium bicarbonate transporter-like, member 11): Slc4a11<Gt(OST443317)Lex>/Slc4a11<Gt(OST443317)Lex> PMID:19586905; Slc4a11<tm1Boet>/Slc4a11<tm1Boet> PMID:20185830
- Sod1 (superoxide dismutase 1, soluble): Sod1<tm1Leb>/Sod1<tm1Leb> PMID:25036096
- Thbs1 (thrombospondin 1): Thbs1<tm1Hyn>/Thbs1<tm1Hyn> PMID:19700744
- Trp63 (transformation related protein 63): Trp63<tm2Brd>/Trp63<+> PMID:16107615

Further genes annotated to more specific terms (11):
Bld Bmal1 Bnc1 Chuk Frem1 Krt14 Msx2 Pitx2 Ppip5k2 Pxdn Zeb1

Identifier: MP:0006000
Synonyms: abnormal corneal epithelium morphology
Parent terms: is a abnormal cornea morphology; is a abnormal ocular surface morphology
Child terms with annotated genes: abnormal cornea epithelium thickness (17); absent cornea epithelium (2); cornea epithelium hyperplasia (6); cornea epithelium hypoplasia (4); disorganized cornea epithelium (5)
